Relations of Homo sapiens SVOPL in curated interaction databases, through Pathway Commons

SVOPL interacts with FAM241A (BioGRID) [PMID 33961781]; IQCB1 (IntAct/BioGRID) [PMID 21565611]; LMF2 (BioGRID) [PMID 33961781]; PCP4 (BioGRID) [PMID 33961781]; RTN2 (BioGRID) [PMID 33961781]; RTN4 (BioGRID) [PMID 33961781]; SERPINE2 (BioGRID) [PMID 33961781]; SIDT2 (BioGRID) [PMID 33961781]; TMEM42 (IntAct/BioGRID) [PMID 32296183]; UBE2S (BioGRID) [PMID 27593939].